# beta-mannosidase activity

Organism: Dictyostelium discoideum
Source: Gene Ontology annotations
Aspect: molecular function
Evidence codes: IBA biological aspect of ancestor; IEA electronic annotation

Catalysis of the hydrolysis of terminal, non-reducing beta-D-mannose residues in beta-D-mannosides.

Genes annotated directly (1):
- DDB_G0275917 (hypothetical protein): enables, IEA; IBA

Identifier: GO:0004567
Parent terms: is a mannosidase activity
